# TRI-P-CRESYL PHOSPHATE

Organism: Homo sapiens
Source: DSigDB
Evidence: PubChem bioassay activity

Targets (4):
- AHR (aryl hydrocarbon receptor): AhR Potency (uM) 11.5149 uM
- NR1I2 (nuclear receptor subfamily 1 group I member 2): Potency 8.9125 uM
- CYP3A4 (cytochrome P450 family 3 subfamily A member 4): Potency 7.9433 uM
- KCNH2 (potassium voltage-gated channel subfamily H member 2): Potency 19.9526 uM
